# insulin secretion involved in cellular response to glucose stimulus

Organism: Bos taurus
Source: Gene Ontology annotations
Aspect: biological process
Evidence codes: IBA biological aspect of ancestor; IEA electronic annotation; ISS sequence or structural similarity

The regulated release of proinsulin from secretory granules (B granules) in the B cells of the pancreas; accompanied by cleavage of proinsulin to form mature insulin, in response to a glucose stimulus.

Genes annotated directly (3):
- PTPRN (protein tyrosine phosphatase receptor type N): involved in, ISS; IBA
- RAB11B (RAB11B, member RAS oncogene family): involved in, ISS; IEA
- SELENOT (selenoprotein T): involved in, ISS

Genes annotated directly: involved in, IEA (4):
FSHB, RAB11FIP2, FSHR, PRKACA

Identifier: GO:0035773
Synonyms: insulin secretion involved in cellular response to glucose
Parent terms: is a insulin secretion; is a establishment of localization in cell; part of cellular response to glucose stimulus
